# glutathione synthase activity

Organism: Xenopus laevis
Source: Gene Ontology annotations
Aspect: molecular function
Evidence codes: IEA electronic annotation

Catalysis of the reaction: L-gamma-glutamyl-L-cysteine + ATP + glycine = ADP + glutathione + 2 H+ + phosphate.

Genes annotated directly (1):
- gss.L (glutathione synthetase L homeolog): enables, IEA

Identifier: GO:0004363
Parent terms: is a acid-amino acid ligase activity; is a non-ribosomal peptide synthetase activity
